# MP_ABNORMAL_RESPONSE_TO_SOCIAL_NOVELTY

Organism: Mus musculus
Source: MSigDB 2026.2.Mm, Mammalian Phenotype Ontology

any anomaly in the interaction of an individual with a familiar versus a novel individual of the same species; in mouse the typical behavior is for increased interaction with the novel individual

Members (59):
Arhgap32 Arhgef10 Arid1b Arx Bex3 Cacng8 Camk2a Capza2 Cbarp Col6a5 Csmd3 Cttnbp2 Cul3 Dlgap4 Dnajc30 Eif4g1 Fmr1 Frrs1l Gabrb3 Gigyf1 Hgsnat Hivep2 Iqsec2 Klhl17 Kptn
Miga2 Mir501 Mir592 mt-Nd6 Ncoa7 Nexmif Nfix Nr2f1 Ntrk1 Pak2 Pianp Plau Pogz Pqbp1 Rab39b Scn1a Scn2a Sh3rf2 Shank3 Slc24a3 Slc6a4 Slc9a9 Spock3 Src Srpx2
Supt16 Tafa3 Taok1 Tcf20 Trappc9 Trim67 Tsc2 Vrk3 Wwox

Exact source: MP:0020395
